GO term: actin modification
Species: Drosophila melanogaster
Database: Gene Ontology annotations
Description: Covalent modification of an actin molecule.
Identifier: GO:0030047
Parent terms: is a actin cytoskeleton organization; is a protein modification process
Aspect: biological process
Evidence codes: IDA direct assay

Genes annotated directly (1):
- Mical (Molecule interacting with CasL): involved in, IDA PMID:22116028
